Organism: Mus musculus
Source: MSigDB 2026.2.Mm, Mammalian Phenotype Ontology

Members (28):
- Ap3b1 (adaptor-related protein complex 3, beta 1 subunit)
- Cbl (Cbl proto-oncogene)
- Ednrb (endothelin receptor type B)
- Egfr (epidermal growth factor receptor)
- Gna11 (guanine nucleotide binding protein, alpha 11)
- Gnaq (guanine nucleotide binding protein, alpha q polypeptide)
- Hps5 (HPS5, biogenesis of lysosomal organelles complex 2 subunit 2)
- Kit (Kit proto-oncogene receptor tyrosine kinase)
- Kitl (kit ligand)
- Krt2 (keratin 2)
- Krt76 (keratin 76)
- Lyst (lysosomal trafficking regulator)
- Mcoln3 (mucolipin 3)
- Mdm2 (MDM2 proto-oncogene)
- Mdm4 (MDM4 regulator of p53)
- Mitf (melanogenesis associated transcription factor)
- Myo5a (myosin VA)
- Mysm1 (myb-like, SWIRM and MPN domains 1)
- Nf1 (neurofibromin 1)
- Rack1 (receptor for activated C kinase 1)
- Rad50 (RAD50 double strand break repair protein)
- Rpl27a (ribosomal protein L27A)
- Rps12 (ribosomal protein S12)
- Rps19 (ribosomal protein S19)
- Rps20 (ribosomal protein S20)
- Sox10 (SRY (sex determining region Y)-box 10)
- Trp53 (transformation related protein 53)
- Vangl1 (VANGL planar cell polarity 1)

Gene list: MP_ABNORMAL_FOOT_PIGMENTATION
anomaly in the coloration of the foot due to changes in the amount, shape, or distribution of cells producing pigment
Exact source: MP:0009379
